Organism: Mus musculus
Source: miEAA, miRPathDB GO Biological process mature

microRNAs (3):
- mmu-miR-222-3p
- mmu-miR-206-3p
- mmu-miR-1a-3p

microRNA set: regulation of DNA biosynthetic process
